Organism: Homo sapiens
Source: Harmonizome

proline catabolic process: ALDH4A1, DAO, PRODH, PRODH2
  The chemical reactions and pathways resulting in the breakdown of proline (pyrrolidine-2-carboxylic acid), a chiral, cyclic, nonessential alpha-amino acid found in peptide linkage in proteins. (Gene Ontology, GO_0006562)
vitamin b6 biosynthetic process: PNPO, PSAT1
  The chemical reactions and pathways resulting in the formation of any of the vitamin B6 compounds; pyridoxal, pyridoxamine and pyridoxine and the active form, pyridoxal phosphate. (Gene Ontology, GO_0042819)
regulation of cellular glucuronidation: PRKCE
  Any process that modulates the frequency, rate or extent of cellular glucuronidation. (Gene Ontology, GO_2001029)
regulation of renal water transport: INPP5K
  Any process that modulates the frequency, rate or extent of renal water transport. (Gene Ontology, GO_2001151)
detection of bacterial lipoprotein: SSC5D, TLR1, TLR2, TLR6
  The series of events in which a bacterial lipoprotein stimulus is received by a cell and converted into a molecular signal. Bacterial lipoproteins are lipoproteins characterized by the presence of conserved sequence motifs called pathogen-associated molecular patterns (PAMPs). (Gene Ontology, GO_0042494)
positive regulation of microtubule depolymerization: KATNB1, SPAST, STMN2, TRPV4
  Any process that activates or increases the frequency, rate or extent of microtubule depolymerization. (Gene Ontology, GO_0031117)
neutrophil differentiation: IL17C, JAGN1, LEF1
  The process in which a myeloid precursor cell acquires the specialized features of a neutrophil. (Gene Ontology, GO_0030223)
pyrimidine nucleotide transport: SLC25A33, SLC25A36
  The directed movement of a pyrimidine nucleotide, any compound consisting of a pyrimidine nucleoside esterified with (ortho)phosphate, into, out of or within a cell. (Gene Ontology, GO_0006864)
positive regulation of axon regeneration: FKBP1B, NDEL1, NTRK3, SCARF1
  Any process that activates, maintains or increases the rate of axon regeneration. (Gene Ontology, GO_0048680)
detection of hexose stimulus: GCK, NKX6-1, PDX1
  The series of events in which a stimulus from a hexose is received and converted into a molecular signal. (Gene Ontology, GO_0009732)
peptidyl-histidine hydroxylation: HIF1AN
  The hydroxylation of peptidyl-histidine to form peptidyl-hydroxyhistidine. (Gene Ontology, GO_0036138)
cardiac muscle tissue growth: CCM2L, HEG1, S1PR1
  The increase in size or mass of a cardiac muscle, where the increase in size or mass has the specific outcome of the progression of the organism over time from one condition to another. (Gene Ontology, GO_0055017)
triglyceride acyl-chain remodeling: PNPLA3
  Remodeling the acyl chains of triacylglycerol, through sequential deacylation and re-acylation reactions, to generate triacylglycerol containing different types of fatty acid acyl chains. (Gene Ontology, GO_0036153)
hepatocyte cell migration: PROX1
  The orderly movement of a hepatocyte during the development of the liver. Hepatocytes emerge from the hepatic epithelium, populating the septum transversum and lateral mesenchymal areas of the hepatic lobes. (Gene Ontology, GO_0002194)
regulation of mast cell apoptotic process: ADAM17, FCER1G, KITLG, STAT5A
  Any process that modulates the frequency, rate, or extent of mast cell apoptotic process. (Gene Ontology, GO_0033025)
prolactin secreting cell differentiation: PITX2
  The process in which a relatively unspecialized cell acquires specialized structural and/or functional features of a prolactin secreting cell. A prolactin secreting cell is an acidophilic cell of the anterior pituitary that produces prolactin. (Gene Ontology, GO_0060127)
tear secretion: FGF10, LACRT
  The regulated release of the aqueous layer of the tear film from the lacrimal glands. Tears are the liquid product of a process of lacrimation to clean and lubricate the eyes. Tear fluid contains water, mucin, lipids, lysozyme, lactoferrin, lipocalin, lacritin, immunoglobulins, glucose, urea, sodium, and potassium. (Gene Ontology, GO_0070075)
cellular response to alkaline ph: INSRR, KCNK4
  Any process that results in a change in state or activity of a cell (in terms of movement, secretion, enzyme production, gene expression, etc.) as a result of a pH stimulus with pH > 7. pH is a measure of the acidity or basicity of an aqueous solution. (Gene Ontology, GO_0071469)
thyroid hormone transport: ABCC2, CRYM, SERPINA7, SLC16A2, TTR
  The directed movement of thyroid hormone into, out of or within a cell, or between cells, by means of some agent such as a transporter or pore. (Gene Ontology, GO_0070327)
neural tube patterning: ARL13B, IFT54, PTCH1, RPGRIP1L, TMEM107
  The regionalization process that regulates the coordinated growth that establishes the non-random spatial arrangement of the neural tube. (Gene Ontology, GO_0021532)
response to sucrose: ADIPOQ, CALCRL, ERCC1, GFPT1, OXT, SLC6A1
  Any process that results in a change in state or activity of a cell or an organism (in terms of movement, secretion, enzyme production, gene expression, etc.) as a result of a sucrose stimulus. (Gene Ontology, GO_0009744)
regulation of endothelial tube morphogenesis: ADAMTS12, CXCL10, FOXP1
  Any process that modulates the frequency, rate or extent of endothelial tube morphogenesis. (Gene Ontology, GO_1901509)
7-methylguanosine cap hypermethylation: TGS1
  Hypermethylation of the 7-(mono)methylguanosine (m(7)G) cap structure at the 2' position of the guanosine residue to convert a mono-methylated cap to a 2,2,7-trimethylguanosine cap structure. This type of cap modification occurs on small nuclear RNAs (snRNAs) and small nucleolar RNAs (snoRNAs) and is dependent on prior guanine-N7 methylation. (Gene Ontology, GO_0036261)
regulation of microtubule motor activity: MTCL1
  Any process that modulates the frequency, rate or extent of microtubule motor activity. (Gene Ontology, GO_2000574)
cellular creatinine homeostasis: TFAP2B
  Any biological process involved in the maintenance of an internal steady state of creatinine at the level of the cell. (Gene Ontology, GO_0097276)
myoblast fate commitment: EPAS1, PITX1, TCF7L2
  The process in which the developmental fate of a cell becomes restricted such that it will develop into a myoblast. A myoblast is a mononucleate cell type that, by fusion with other myoblasts, gives rise to the myotubes that eventually develop into skeletal muscle fibers. (Gene Ontology, GO_0048625)
pancreatic a cell fate commitment: NEUROD1, NKX2-2
  The commitment of a cell to a pancreatic A cell and its capacity to differentiate into a pancreatic A cell. A pancreatic A cell is a cell in the pancreas that secretes glucagon. (Gene Ontology, GO_0003326)
golgi vesicle docking: NSF, USO1
  The initial attachment of a Golgi transport vesicle membrane to a target membrane, mediated by proteins protruding from the membrane of the Golgi vesicle and the target membrane. (Gene Ontology, GO_0048211)
amino acid homeostasis: SLC66A1
  Any process involved in the maintenance of an internal steady state of amino acid within an organism or cell. (Gene Ontology, GO_0080144)
'de novo' cotranslational protein folding: DNAJC2, HSPA14
  The process of assisting in the correct noncovalent assembly of the ribosome-bound nascent chains of a multidomain protein whilst other parts of the protein are still being translated. (Gene Ontology, GO_0051083)

Collection: GO Biological Process Annotations 2015
